Organism: Saccharomyces cerevisiae
Source: TFLink, small-scale evidence

Targets (5):
- FLO1 (flocculin FLO1): array technology/partial DNA sequence identification by hybridization,chromatin immunoprecipitation array,reverse transcription pcr [Yeastract]; PMID 24170807, 12399584, 18001350, 16880382
- FLO11 (Flo11p): array technology/partial DNA sequence identification by hybridization,reverse transcription pcr,tag visualisation by enzyme assay [Yeastract]; PMID 24170807, 14668363, 18001350, 16880382
- IME1 (transcription factor IME1): northern blot,tag visualisation by enzyme assay [Yeastract]; PMID 3280136, 7851756, 24170807
- SGA1 (glucan 1,4-alpha-glucosidase): enzymatic study [Yeastract]; PMID 2038303, 24170807
- CLN2 (cyclin CLN2): array technology/partial DNA sequence identification by hybridization,northern blot,tag visualisation by enzyme assay [Yeastract]; PMID 20385592, 11713667, 24170807, 8846775

Transcription factor: RME1 (Rme1p)
